Organism: Homo sapiens
Source: Harmonizome dataset PFOCR Pathway Figure Associations 2023
Set type: pathway

Genes (14):
- AKR1C2 (aldo-keto reductase family 1 member C2)
- STS (steroid sulfatase)
- UGT2B15 (UDP glucuronosyltransferase family 2 member B15)
- CYP17A1 (cytochrome P450 family 17 subfamily A member 1)
- HSD17B3 (hydroxysteroid 17-beta dehydrogenase 3)
- CYP11A1 (cytochrome P450 family 11 subfamily A member 1)
- CYP19A1 (cytochrome P450 family 19 subfamily A member 1)
- HSD3B1 (hydroxy-delta-5-steroid dehydrogenase, 3 beta- and steroid delta-isomerase 1)
- UGT2B17 (UDP glucuronosyltransferase family 2 member B17)
- CYP7B1 (cytochrome P450 family 7 subfamily B member 1)
- AKR1C3 (aldo-keto reductase family 1 member C3)
- HSD17B2 (hydroxysteroid 17-beta dehydrogenase 2)
- SRD5A1 (steroid 5 alpha-reductase 1)
- AKR1C1 (aldo-keto reductase family 1 member C1)

Set: PMC2474812__F1
Classical and back-door pathways of androgen biosynthesis (Pathway Figure Optical Character Recognition, )
Study: PMC2474812
Link: https://pfocr.wikipathways.org/figures/PMC2474812__F1.html
